Gene set: RasGRF CDC25
Species: Homo sapiens
Database: Enrichr library Pfam InterPro Domains
Set type: genes whose proteins contain a domain or belong to a family
Resource: ftp://ftp.ebi.ac.uk/pub/databases/interpro/

Genes (24):
IPR001895, KNDC1, PLCE1, RALGDS, RALGPS1, RALGPS2, RAPGEF1, RAPGEF2, RAPGEF4, RAPGEF6, RASGEF1A, RASGEF1B, RASGEF1C, RASGRF1, RASGRF2, RASGRP1, RASGRP2, RASGRP3, RASGRP4, RGL1, RGL2, RGL3, RGL4, SOS1
